# drd5

Organism: Homo sapiens
Source: Harmonizome dataset GeneRIF Biological Term Annotations
Set type: biological term
Association: gene-biological term associations from literature-supported statements describing functions of genes
Measurement: association by literature curation

dopamine receptor D5. This gene encodes the D5 subtype of the dopamine receptor. The D5 subtype is a G-protein coupled receptor which stimulates adenylyl cyclase. This receptor is expressed in neurons in the limbic regions of the brain. It has a 10-fold higher affinity for dopamine than the D1 subtype. Pseudogenes related to this gene reside on chromosomes 1 and 2. [provided by RefSeq, Jul 2008] (NCBI Entrez Gene Database, 1816)

Genes (9):
ADORA2A, COMT, DRD3, DRD4, DRD5, FOS, MAOB, MAP3K4, NPY1R
